microRNA set: renal response to blood flow involved in circulatory renin-angiotensin regulation of systemic arterial blood pressure (GO:0001999)
Species: Rattus norvegicus
Database: miEAA, GO Annotations indirect mature

microRNAs (1):
rno-miR-155-5p
